ZNF438 (zinc finger protein 438)
Homo sapiens, DoRothEA, low-confidence levels D and E

Confidence scale: A (highest, curated) to E (lowest, predicted from motifs or co-expression)

Confidence E, negative mode of regulation (529):
ABCA3, ABCA6, ABCA9, ABCC9, ABCD2, ABRAXAS1, ACACB, ACKR2, ADAMTS10, ADD1, ADH1C, ADISSP, AGPAT1, AGTR1, AHNAK, AHNAK2, AIP, AKAP10, AKIP1, AKNAD1, AMPH, ANKH, ANKS1A, ANXA6, AP1M1,
AP1S2, AP2A2, AP2M1, APBB1IP, APH1B, APOL3, ARFIP2, ARHGAP10, ARHGAP24, ARHGDIB, ARHGEF11, ARHGEF25, ARHGEF6, ARL2, ARMC2, ARMCX1, ARMH3, ARPC5L, ARRB2, ATG7, ATP6AP2, ATP6V1C1, BABAM2, BBS2, BBS7,
BCAS3, BEST1, BICRAL, BIN2, BLCAP, BLOC1S5, BRD8, BST1, BZW2, C14orf93, C18orf54, C19orf12, C19orf44, C1orf162, C1QTNF7, C22orf39, C3AR1, C3orf18, CAB39L, CALHM2, CALHM5, CARD8, CBX7, CBY1, CC2D2A,
CCDC121, CCDC149, CCDC69, CCDC77, CCDC92, CCDC9B, CCNDBP1, CD33, CD81, CD99L2, CDC14B, CDC25B, CDIN1, CDK15, CDK5RAP2, CDO1, CEP112, CEP126, CEP170, CEP89, CETN3, CFAP36, CHN1, CHRNB1, CKLF,
CLASP1, CLDND1, CLEC12A, CLIP4, CMKLR1, CMTM3, CNIH4, CNPY4, CNRIP1, CNTLN, COL5A1, COL5A2, COL6A1, COL6A2, COPS8, CPEB1, CREBL2, CRTAP, CTF1, CTSK, CUTC, CYP27A1, CYRIA, CZIB, DDAH2,
DDR2, DENND1A, DEPDC5, DET1, DHX35, DIP2C, DNAAF9, DNAJC13, DNAJC18, DNASE2, DOCK11, DPF2, DPYD, DPYSL2, DRP2, DSEL, DYNC2H1, DYSF, EBF1, EEF1AKMT1, EEPD1, EFEMP2, EHBP1, EHBP1L1, EHD2,
EIF4E3, EMILIN2, EMX2, ENDOD1, ENOX2, ENTPD1, EPB41L2, EPS15L1, ERICH1, EVC2, EXOC4, EXOC6B, EXT1, EZH1, FAM216A, FAM220A, FAM229B, FAXDC2, FBXL2, FBXL7, FCGR2A, FCGRT, FER, FES, FEZ1,
FIG4, FJX1, FKBP15, FMNL3, FPR1, FXYD1, FXYD6, GAB3, GABARAP, GALC, GALM, GALNT11, GAS7, GHR, GLE1, GLIPR2, GNAI2, GNB4, GNG11, GNL3, GNPDA1, GOLGA1, GPATCH8, GPX8, GSDME,
GSN, GTF2F2, GYG1, HAUS4, HDAC9, HELQ, HEPH, HERPUD2, HHIPL1, HIBADH, HIKESHI, HIP1, HNMT, HPF1, HS1BP3, HSD17B11, HSPB2, HTRA1, HTRA2, HVCN1, IFFO1, IFT38, IFT46, IFT81, IFTAP,
INPP4A, INPP5B, IPO11, IQCE, IQCK, ISM1, ITGAM, ITGB1BP1, ITSN1, JADE2, JDP2, KANK2, KANSL3, KATNA1, KATNAL1, KCNE3, KCNJ12, KCNJ15, KCNJ8, KCTD12, KCTD21, KCTD7, KIAA1614, KIF13A, KIF3C,
KIFAP3, KLF12, KLF7, KLHL22, LDAH, LDLR, LGALS1, LHFPL6, LILRA6, LIMS2, LIX1L, LOXL3, LPAR1, LPCAT3, LRCH3, LRP1, LRRC2, LRRC20, LRRK2, LST1, LYL1, MAMDC2, MAP1A, MAP2K5, MAP7D3,
MAPK14, MARCHF2, MARVELD1, MEOX2, MFF, MICU1, MKNK1, MLLT10, MOB3A, MOCS1, MORF4L1, MPP1, MPPED2, MS4A6A, MSL3, MSRB1, MSRB2, MTCL1, MTMR14, MVB12B, NAALADL1, NACAD, NCF2, NCF4, NDN,
NEK1, NEK9, NFATC4, NFE2L1, NFIA, NME7, NMT2, NOVA1, NOX4, NPR2, NRM, NSFL1C, NTAN1, NTSR1, NUMB, NUPR1, NXPE3, ODAD4, OLFML3, OSCP1, P2RX7, P4HB, PABPC5, PAFAH1B1, PAPLN,
PARD3B, PBX3, PCDHGA2, PDE1A, PDE4DIP, PFKM, PHF19, PHLDA3, PIAS3, PID1, PIGC, PIGV, PIK3CD, PIP4K2B, PIP4P2, PIWIL4, PKD2, PKN1, PLB1, PLP2, PLPP7, PLS3, PLSCR4, PLXDC2, PMP22,
PODN, POLR3GL, POMGNT2, PPL, PPM1M, PPP1R12A, PPP1R21, PPP1R3D, PPP1R3F, PPP2R3C, PPP3CB, PRDM8, PRICKLE2, PRIMPOL, PRKCD, PRMT2, PYGL, QKI, QTMAN, R3HCC1L, RAB28, RAB29, RAB31, RAD51C, RAI2,
RASGRP4, RASSF4, RASSF9, RBFOX2, RBL1, RCSD1, RENBP, REPS2, RFTN2, RGL1, RIC8B, RIN2, RNASEL, RNF115, RNF146, RNF175, RPAP1, RPS6KC1, RPUSD3, RRAS, RTF2, RTL8C, RTN2, RUFY1, RUNX1T1,
RUSC2, RYK, S100A13, SAP30, SCNM1, SDCCAG8, SERPING1, SETDB2, SETMAR, SHISA4, SIRPB2, SLC15A3, SLC22A15, SLC24A4, SLC31A1, SLC43A1, SLC66A1LP, SLC66A3, SLC68A1, SLC7A7, SLC9A9, SMARCAL1, SMIM10, SMIM29, SMYD4,
SNAPIN, SNUPN, SNX21, SNX27, SNX29, SPACA9, SPART, SPATA6, SPOCK1, SPOP, SPRY2, SRGAP2C, SSBP2, SSH2, ST3GAL2, ST3GAL3, STAM2, STARD13, STARD9, STAT5B, STX7, STXBP1, STXBP4, SVBP, SYDE1,
SYT11, TAF12, TAOK3, TBC1D19, TBC1D5, TBCB, TCF7L1, TCF7L2, TCFL5, TCTN1, TDRD9, TECPR2, TFB1M, TGFB1I1, THRA, TIMP2, TIPE1, TK2, TMCC1, TMEM187, TMEM200B, TMEM237, TMEM273, TMEM35A, TMEM35B,
TMLHE, TNFSF12, TOR1AIP1, TPD52L2, TPP1, TRAM2, TRIQK, TRPS1, TSKS, TSPAN7, TTC23, TTC28, TTC7B, TTF1, TULP3, TWIST2, UBE2D4, UBE4B, UBFD1, UBXN2B, ULK2, USP11, USP33, UST, UVRAG,
VAV1, VIM, VIPAS39, VPS35L, VSIR, WASHC2C, WASHC3, WIPF1, XG, ZBTB38, ZBTB7B, ZC3H10, ZCWPW1, ZDHHC7, ZEB1, ZFAT, ZFP1, ZFP2, ZFP28, ZFPM2, ZFYVE1, ZNF174, ZNF25, ZNF32, ZNF34,
ZNF385B, ZNF487, ZNF532, ZNF691
